MP_INCREASED_OVARY_WEIGHT
Mus musculus, MSigDB 2026.2.Mm, Mammalian Phenotype Ontology

greater average weight of the female reproductive gland containing the germ cells

Exact source: MP:0004855

Members (5):
Hsd17b1, Amh, Mir505, Ddx20, Inha
